Organism: Homo sapiens
Source: Enrichr library lncHUB lncRNA Co-Expression
Set type: genes whose expression correlates most with the named gene across public RNA-seq samples
Resource: https://amp.pharm.mssm.edu/lnchub/

Genes (100):
ABCG8, ACP4, AGXT, ALDOB, AMBP, ANGPTL8, APOC3, ATF5, CDH12, CEBPA, CFHR2, CGREF1, COX7B2, CRIP3, CYP4F22, CYP7A1, CYP8B1, DAO, DGAT2, ELOVL6, ETNK2, F13B, FCGR3B, FETUB, FOXN4,
G0S2, GAGE1, GAGE10, GAGE12B, GAGE12C, GAGE12D, GAGE12E, GAGE12F, GAGE12G, GAGE12H, GAGE12J, GAGE13, GAGE2E, GBE1, GBP7, GC, GCK, GCKR, GLYCTK, GRM6, GSTA2, H1-7, HAO2, HCN3, HSD17B13,
IL13, IQCF6, ITIH1, KHK, KNG1, KRTAP20-4, KRTAP5-6, LPA, MAEL, MAMDC4, MROH2B, MST1, NAA11, OR4F3, OR52N4, ORM1, ORM2, OXER1, PAGE1, PIPOX, PKLR, PRPS1L1, RBMY1A1, RBMY1B, RBMY1D,
RBMY1E, RBMY1F, RBMY1J, REC114, RORC, RTP3, SERPINA7, SLC22A1, SLC22A25, SLC22A7, SLC25A33, SLC2A5, SLC38A3, SLC38A4, SLCO6A1, SSX1, SSX4, SSX4B, SSX7, SUMO4, SYT7, THRSP, USH2A, VWCE, XAGE5

Set: PITPNM2-AS1
